miR-150-5p
Mus musculus, TargetScan Mouse

Method: predicted from conserved seed matches in 3' UTRs; 8mer sites are usually the strongest, then 7mer-m8 and 7mer-A1

Predicted targets whose best site is 7mer-1a (56):
- Mmp16 (matrix metallopeptidase 16)
- Ak1 (adenylate kinase 1)
- Set (SET nuclear proto-oncogene)
- Rasgef1a (RasGEF domain family, member 1A)
- Mtch2 (mitochondrial carrier 2)
- Kdm2a (lysine (K)-specific demethylase 2A)
- Banf1 (BAF nuclear assembly factor 1)
- Tmem106b (transmembrane protein 106B)
- Zfp768 (zinc finger protein 768)
- Micall1 (microtubule associated monooxygenase, calponin and LIM domain containing -like 1)
- Glg1 (golgi apparatus protein 1)
- Lbh (limb-bud and heart)
- Rab9 (RAB9, member RAS oncogene family)
- Slc23a1 (solute carrier family 23 (nucleobase transporters), member 1)
- Arhgef10l (Rho guanine nucleotide exchange factor 10-like)
- Slc10a4 (solute carrier family 10 (sodium/bile acid cotransporter family), member 4)
- Zeb1 (zinc finger E-box binding homeobox 1)
- Scn3b (sodium channel, voltage-gated, type III, beta)
- Ndc1 (NDC1 transmembrane nucleoporin)
- Cyb561d1 (cytochrome b-561 domain containing 1)
- Lmo4 (LIM domain only 4)
- Cc2d1b (coiled-coil and C2 domain containing 1B)
- Tie1 (tyrosine kinase with immunoglobulin-like and EGF-like domains 1)
- D430041D05Rik (RIKEN cDNA D430041D05 gene)
- Psmd11 (proteasome (prosome, macropain) 26S subunit, non-ATPase, 11)
- Zfp474 (zinc finger protein 474)
- Smarcd1 (SWI/SNF related BAF chromatin remodeling complex subunit D1)
- Peg10 (paternally expressed 10)
- Exoc6b (exocyst complex component 6B)
- Ube2e3 (ubiquitin-conjugating enzyme E2E 3)
- Trip4 (thyroid hormone receptor interactor 4)
- Gid4 (GID complex subunit 4, VID24 homolog)
- Pdha1 (pyruvate dehydrogenase E1 alpha 1)
- Cyria (CYFIP related Rac1 interactor A)
- Eif4g3 (eukaryotic translation initiation factor 4 gamma, 3)
- Atp8a2 (ATPase, aminophospholipid transporter-like, class I, type 8A, member 2)
- Dnai4 (dynein axonemal intermediate chain 4)
- Rimbp2 (RIMS binding protein 2)
- Tcf23 (transcription factor 23)
- Aebp2 (AE binding protein 2)
- Cyp2d37-ps (cytochrome P450, family 2, subfamily d, polypeptide 37, pseudogene)
- Sgsh (N-sulfoglucosamine sulfohydrolase (sulfamidase))
- Hmga2 (high mobility group AT-hook 2)
- Bet1 (Bet1 golgi vesicular membrane trafficking protein)
- Tceanc2 (transcription elongation factor A (SII) N-terminal and central domain containing 2)
- Tmem53 (transmembrane protein 53)
- Nhej1 (non-homologous end joining factor 1)
- Grhl2 (grainyhead like transcription factor 2)
- Itsn1 (intersectin 1 (SH3 domain protein 1A))
- Nefm (neurofilament, medium polypeptide)
- Ndor1 (NADPH dependent diflavin oxidoreductase 1)
- Wnt2b (wingless-type MMTV integration siteWNT)
- Zbtb7c (zinc finger and BTB domain containing 7C)
- Tet3 (tet methylcytosine dioxygenase 3)
- Hnrnpu (heterogeneous nuclear ribonucleoprotein U)
- Plp1 (proteolipid protein (myelin) 1)

Predicted targets whose best site is 7mer-m8 (91):
4921524J17Rik, Acbd3, Ahcyl1, Ahsa2, Apc, Arhgdia, Ark2c, Basp1, Bltp3b, Blzf1, Cask, Cavin2, Cbx4, Cbx8, Ccdc177, Cdc6, Cyb5r3, Drc5, Eda, Egr2, Eif4a2, Eif4e, Elk1, Eml1, Erp44,
Fga, Fign, Foxo4, Foxp1, Fzd4, Ghsr, Glis3, Gsk3b, Gtf3c2, Gys1, Hddc3, Il1rapl1, Irf2bp2, Kcnn3, Klhl3, Kpna6, Lrig2, Map3k12, Map3k3, Marchf6, Mbd6, Mga, Mgat5, Mib1, Myo1b,
Ncs1, Pa2g4, Pcdh1, Pdia6, Pfn2, Phyh, Pi4k2a, Plp2, Plxnb1, Ppp2cb, Prickle2, Prkar1a, Prorsd1, Prps1, Prrt2, Ptbp2, Ptpn6, Pura, Qsox1, Rarg, Rc3h1, Rc3h2, Rsf1, Sephs1, Slc13a2,
Slc1a2, Socs7, Srl, Tapt1, Tgfb2, Tm9sf3, Tmcc1, Trim66, Ube2z, Ubfd1, Vcp, Wdr5b, Zfp189, Zfp282, Zfp322a, Zfp326

Predicted targets whose best site is 8mer (178):
Aasdhppt Abcb9 Acsl4 Acvr1c Adam22 Adcy4 Adipor2 Adora1 AI661453 Angel2 Ankrd52 Atp6v1h Atp8b2 B3galt5 B4galt4 Bdh1 Bsn Btla C2cd2l C9orf72 Cacna1g Cacna1i Cbll1 Cbx5 Ccdc24
Ccdc50 Cdk13 Chd2 Chmp2b Cldn12 Cluh Cmip Col4a4 Commd8 Cpd Crtac1 Csnk1a1 Cxcl1 Dcaf6 Dnah7b Dnajc18 Dusp3 Dvl3 Dyrk1a Edc3 Eif5 Elovl1 Eno3 Ephb2 Etf1
Fam161b Fam163a Fbxo21 Fbxw11 Fgfr3 Fkbp5 Foxd3 Fzd1 Gabrg2 Gbx1 Gdi1 Gdpd1 Ggnbp2 Ghr Gmcl1 Golga7 Gpc4 Gpi1 Gpm6b Gripap1 Hecw1 Hilpda Hoxb8 Igf1r Il6ra
Irs4 Kcnip1 Kctd11 Kmt2a Kpnb1 Krcc1 Kremen1 Lrrc19 Lyn Mamdc2 Mbtd1 Mcc Mctp2 Mdp1 Mgme1 Mmp14 Mrm3 Mtmr1 Myb Myh1 Mzt1 Nacc2 Nalcn Ncoa1 Nkx2-4
Nova2 Npr2 Nptx1 Nr1d2 Nr2c2 Nr2f2 Odad4 P2rx7 Pafah1b1 Pals2 Pappa Pde7a Pdia3 Pik3ap1 Pik3r1 Pkp4 Pm20d1 Pold3 Pom121 Pou2f1 Ppp1r3f Ppp2r3a Prdm2 Prpf38b Ptp4a1
Rab11a Rad23b Rfc1 Rgs8 Rnf222 Rnf34 Rpp38 Rragd Rsbn1l S100pbp Secisbp2l Sgms1 Shisa4 Shisa9 Sim1 Slc15a5 Slc5a9 Slc8a1 Smr2l Smr3a Sp5 Sqor Srcin1 Srek1 Srf
Stk39 Stx5a Tada1 Tafa3 Tamalin Tax1bp1 Tbc1d15 Ten1 Them4 Thumpd3 Tmem119 Trps1 Tspyl5 Ttc32 Ttc7 Txlnb Usp49 Ust Vps53 Vsig10 Xpnpep2 Zbtb20 Zfp335 Zfp346 Zfp583
Zfp94 Znrd2 Zscan29
